Norovirus Hu/Norwalk/20139/2009/VNM protein p48 (gene: POL)
Homo sapiens, Enrichr library Virus-Host PPI P-HIPSTer 2020

Set type: human proteins that interact, or are predicted to interact, with a virus or viral protein
Resource: http://phipster.org/

Genes (46):
- APP (amyloid beta precursor protein)
- ARHGEF11 (Rho guanine nucleotide exchange factor 11)
- ARHGEF4 (Rho guanine nucleotide exchange factor 4)
- ARRB2 (arrestin beta 2)
- BAG3 (BAG cochaperone 3)
- BRCA1 (BRCA1 DNA repair associated)
- CD8A (CD8 subunit alpha)
- CDK2 (cyclin dependent kinase 2)
- DAAM1 (dishevelled associated activator of morphogenesis 1)
- DIAPH1 (diaphanous related formin 1)
- EGFR (epidermal growth factor receptor)
- ELAVL1 (ELAV like RNA binding protein 1)
- ENAH (ENAH actin regulator)
- EP300 (EP300 lysine acetyltransferase)
- ESR1 (estrogen receptor 1)
- EVL (Enah/Vasp-like)
- EZR (ezrin)
- FASLG (Fas ligand)
- FBXO11 (F-box protein 11)
- FMNL1 (formin like 1)
- FN1 (fibronectin 1)
- GRB2 (growth factor receptor bound protein 2)
- GSK3B (glycogen synthase kinase 3 beta)
- HSP90AA1 (heat shock protein 90 alpha family class A member 1)
- HSP90AB1 (heat shock protein 90 alpha family class B member 1)
- HSPA5 (heat shock protein family A (Hsp70) member 5)
- ITGA4 (integrin subunit alpha 4)
- LILRB1 (leukocyte immunoglobulin like receptor B1)
- MEX3C (mex-3 RNA binding family member C)
- MSN (moesin)
- PDE4D (phosphodiesterase 4D)
- PFAS (phosphoribosylformylglycinamidine synthase)
- RAPH1 (Ras association (RalGDS/AF-6) and pleckstrin homology domains 1)
- RBM15 (RNA binding motif protein 15)
- SNRPE (small nuclear ribonucleoprotein polypeptide E)
- SRC (SRC proto-oncogene, non-receptor tyrosine kinase)
- SRPK2 (SRSF protein kinase 2)
- STAT1 (signal transducer and activator of transcription 1)
- STAT3 (signal transducer and activator of transcription 3)
- TARS1 (threonyl-tRNA synthetase 1)
- TP53 (tumor protein p53)
- TRIB3 (tribbles pseudokinase 3)
- VARS1 (valyl-tRNA synthetase 1)
- VCAM1 (vascular cell adhesion molecule 1)
- WASF1 (WASP family member 1)
- YLPM1 (YLP motif containing 1)
